TMEM86B
Homo sapiens, miEAA, miRTarBase mature

microRNAs (16):
hsa-miR-5702, hsa-miR-4725-3p, hsa-miR-335-5p, hsa-miR-4294, hsa-miR-4655-5p, hsa-miR-4271, hsa-miR-6780b-5p, hsa-miR-1289, hsa-miR-4654, hsa-miR-4747-5p, hsa-miR-5196-5p, hsa-miR-516b-5p, hsa-miR-4309, hsa-miR-589-3p, hsa-miR-625-5p, hsa-miR-3198
